Organism: Schizosaccharomyces pombe
Source: Gene Ontology annotations
Aspect: cellular component
Evidence codes: EXP inferred from experiment; IBA biological aspect of ancestor; IDA direct assay; IEA electronic annotation

Genes annotated directly (4):
- eso1 (mitotic cohesin N-acetyltransferase/DNA polymerase eta Eso1 fusion protein): is active in, IBA | located in, IEA
- cdc6 (DNA-directed DNA polymerase delta Cdc6): located in, IEA
- dna2: located in, IDA PMID:22682245
- rad55 (DNA recombination mediator, RecA family ATPase Rad55/Rhp55): is active in, IBA

Shown not to apply (1):
- rtf2: is active in, EXP PMID:37615341

Further genes annotated to more specific terms (59):
- bur6 (negative cofactor 2 complex subunit Bur6)
- cdc1 (DNA-directed DNA polymerase delta subunit Cdc1)
- cdc17
- cdc18 (MCM loader)
- cdc20 (DNA polymerase epsilon catalytic subunit Cdc20)
- cdc23 (MCM-associated protein Mcm10)
- cdc24
- cdc27 (DNA polymerase delta subunit Cdc27)
- cdc45
- cdm1 (DNA polymerase delta subunit Cdm1)
- ctf18 (Ctf18 RFC-like complex subunit Ctf18)
- dpb2 (DNA polymerase epsilon catalytic subunit B Dpb2)
- dpb3 (DNA polymerase epsilon Dpb3)
- dpb4 (DNA polymerase epsilon subunit Dpb4)
- drc1
- elg1
- eme1 (Holliday junction resolvase subunit Eme1)
- mcl1 (DNA polymerase alpha accessory factor Mcl1)
- mcm2 (MCM DNA helicase complex subunit Mcm2)
- mcm3 (MCM DNA helicase complex subunit Mcm3)
- mcm4 (MCM DNA helicase complex subunit Mcm4)
- mcm5 (MCM DNA helicase complex subunit Mcm5)
- mcm6 (MCM DNA helicase complex subunit Mcm6)
- mcm7
- mrc1 (claspin)
- mus81 (Holliday junction resolvase subunit Mus81)
- orc1 (origin recognition complex subunit Orc1)
- orc2 (origin recognition complex subunit Orc2)
- orc3 (origin recognition complex subunit Orp3)
- orc4 (origin recognition complex subunit Orc4)
- orc5 (origin recognition complex subunit Orc5)
- orc6 (origin recognition complex subunit Orc6)
- pcf1 (histone H3-H4 chaperone, CAF assembly factor (CAF-1) complex subunit A Pcf1)
- pcf2 (CAF assembly factor complex subunit B Pcf2)
- pcf3 (CAF assembly factor complex subunit B Pcf3)
- pcn1 (DNA polymerase delta processivity factor)
- pfh1 (DNA repair and recombination protein)
- pob3 (histone H2A-H2B chaperone, FACT complex subunit Pob3)
- pol1 (DNA-directed DNA polymerase alpha catalytic subunit POL1)
- psf1 (GINS complex subunit Psf1)
- psf2 (GINS complex subunit Psf2)
- psf3 (GINS complex subunit Psf3)
- rev3 (DNA polymerase zeta catalytic subunit Rev3)
- rev7 (DNA polymerase zeta Rev7)
- rfc1
- rfc2
- rfc3
- rfc4
- rfc5
- rqh1 (RecQ type DNA helicase Rqh1)
- spb70 (DNA-directed DNA polymerase alpha subunit Spb70)
- SPOM_SPCC737.07C (DNA polymerase alpha-associated DNA helicase A)
- spp1 (DNA primase catalytic subunit Spp1)
- spp2 (DNA primase large subunit Spp2)
- ssb1
- ssb2 (single-stranded DNA-binding protein Ssb2)
- ssb3
- swi1
- swi3

GO term: replication fork
The Y-shaped region of a replicating DNA molecule, resulting from the separation of the DNA strands and in which the synthesis of new strands takes place. Also includes associated protein complexes.
Identifier: GO:0005657
Parent terms: is a cellular anatomical structure; part of chromosome
Child terms with annotated genes: DNA replication factor C complex (6); replisome (14); nuclear replication fork (58)
